Involutional Depression
Homo sapiens, Harmonizome dataset DisGeNET Gene-Disease Associations

Link: https://www.disgenet.org/browser/0/1/0/C0011574
Set type: disease
Association: gene-disease associations curated from genetic association studies
Measurement: genetic association by data aggregation from genome-wide association and other genetic association studies

Genes (25):
- IL2 (interleukin 2)
- CRHR1 (corticotropin releasing hormone receptor 1)
- GAD1 (glutamate decarboxylase 1)
- SOD2 (superoxide dismutase 2)
- GALR3 (galanin receptor 3)
- ISG15 (ISG15 ubiquitin like modifier)
- NR4A1 (nuclear receptor subfamily 4 group A member 1)
- EDN1 (endothelin 1)
- RELN (reelin)
- SLC6A4 (solute carrier family 6 member 4)
- FKBP5 (FKBP prolyl isomerase 5)
- CACNA1C (calcium voltage-gated channel subunit alpha1 C)
- IFI6 (interferon alpha inducible protein 6)
- HTR2A (5-hydroxytryptamine receptor 2A)
- GALR1 (galanin receptor 1)
- TAC1 (tachykinin precursor 1)
- IFI44L (interferon induced protein 44 like)
- TPH2 (tryptophan hydroxylase 2)
- GALR2 (galanin receptor 2)
- XDH (xanthine dehydrogenase)
- GAD2 (glutamate decarboxylase 2)
- CAT (catalase)
- GAL (galanin and GMAP prepropeptide)
- FREM3 (FRAS1 related extracellular matrix 3)
- MPO (myeloperoxidase)
